# future tympanic membrane

Organism: Mus musculus
Source: Alliance of Genome Resources curated wild-type expression
Aspect: anatomical structure

Genes expressed here (1):
- Gsc (goosecoid homeobox): (TS20, RNA in situ) PMID:25902370; (TS22, RNA in situ) PMID:25902370

Identifier: EMAPA:17281
Parent terms: part of outer ear
